Paraneoplastic cerebellar degeneration
Homo sapiens, Enrichr library Rare Diseases AutoRIF ARCHS4 Predictions

Set type: genes associated with a disease
Resource: https://amp.pharm.mssm.edu/geneshot/

Genes (200):
KCNC1, SLC25A23, SYT11, TP53INP2, NUCB1, ADGRB2, PIP5K1C, CADM4, KIAA0930, HCN2, CNP, PRKAR1B, BSN, SLC1A2, PNMA8B, S100B, PLXNB3, MBP, ARL8A, APLP1, DNAJC6, APBB1, SEPTIN5, CARNS1, SYN2,
FBXL16, PLEKHB1, USF2, LGI3, YWHAG, SYN1, DLG4, RAB6B, KCNC3, WBP2, KCNJ10, ABHD12, SCN1B, IGSF8, MINK1, ITPK1, CLIP2, KIAA0513, ACAP3, GDI1, GRIN1, TPPP, TEF, KCNH3, FA2H,
KIF1A, RALGDS, PLEKHM2, CPLX2, PRNP, EPB41L1, DNAJC5, SPTAN1, PHYHIP, SPTBN4, GRINA, RP5-1187M17.10, EPB41L3, ARHGEF10L, PPP2R2C, KIF3C, TLE5, ADAM11, TMEM235, CRTC1, CALM3, PACSIN1, CADM3, NACC2, HAPLN2,
AGAP3, KCNJ9, FGF1, AK5, NGEF, MAP1A, NDFIP1, ABR, SLC6A17, SNPH, LYNX1, NCS1, PAQR6, NRXN2, B3GAT1, STXBP1, SLC6A7, ASPNAT, DNAJB2, PSD2, SLC6A1, SBF1, TMEM59L, NDRG4, AIFM3,
GNAO1, SCAMP5, YWHAH, CAMTA2, MAPK8IP1, GABRD, STMN3, CDK18, FAM131B, TTYH2, SYP, KCNQ2, SIRPA, KIF5A, PRR18, PDZD4, DNM1, CAMKK2, ATP1B2, MTURN, CHMP4B, GIT1, CD81, PPP2R5B, HPCAL4,
TMEM151B, GABBR1, TMEM151A, GNB1, GPRC5B, PI4KA, BRSK1, SLC12A5, SNCB, SPRYD3, PPFIA3, SEPTIN4, RIMS3, ATP6V0C, TOM1L2, KNDC1, FAM163B, SRCIN1, ATN1, VAMP2, RAB3A, AGAP2, SLC17A7, LMTK3, SYNGR1,
NCDN, LMTK1, CERS1, ABCA2, PLD3, FAIM2, CLSTN3, MAP3K10, TUBB4A, ADORA1, RAB11B, DAGLA, KCNA2, ABAT, CLIP3, NPTX1, ATP2B2, KLC2, CEND1, VSNL1, SLC8A2, PLP1, ATP6V0A1, DIRAS2, MTSS2,
MAPK8IP2, STX1B, PTGDS, CA11, DCTN1, CAMK2A, ATP1A3, PSD, CPLX1, SNAP25, FAM168A, MAPK8IP3, NDRG2, DBNDD2, MAPRE3, SLC22A17, IDS, GAS7, THRA, TOLLIP, DGKZ, SNAP91, GABRA1, CHN1, PKD1
